Disease: endometritis
Species: Xenopus tropicalis
Database: Alliance of Genome Resources disease annotations
Description: An endometrial disease that is characterized by inflammation of the endometrium.
Identifier: DOID:1002
Synonyms: endomyometritis
Parent terms: is a pelvic inflammatory disease; is a endometrial disease; is a uterine disease
Evidence codes: IEA electronic annotation

Associated genes (4):
- casp3.2 (caspase 3, gene 2): marker via orthology, IEA based on Casp3 (Rno)
- casp6 (caspase 6): marker via orthology, IEA based on Casp6 (Rno)
- casp7 (caspase 7): marker via orthology, IEA based on Casp7 (Rno)
- casp9 (caspase 9): marker via orthology, IEA based on Casp9 (Rno)
